# neuronal ceroid lipofuscinosis 3

Organism: Danio rerio
Source: Alliance of Genome Resources disease annotations
Evidence codes: IEA electronic annotation; TAS traceable author statement

A neuronal ceroid lipofuscinosis that is characterized by juvenile-onset of progressive dementia, seizures, and progressive visual failure and an ultrastructural pattern of lipopigment with a 'fingerprint' profile and has material basis in homozygous or compound heterozygous mutation in the CLN3 gene on chromosome 16p11.

Associated genes (4):
- clcn3 (Cl-/H+ antiporter 3): implicated via orthology, IEA based on Clcn3 (Mmu)
- cln3 (CLN3 lysosomal/endosomal transmembrane protein, battenin): implicated, TAS PMID:27327661 | implicated via orthology, IEA based on CLN3 (Hsa), Cln3 (Mmu), YHC3 (Sce)
- ppt1 (palmitoyl-protein thioesterase 1 (ceroid-lipofuscinosis, neuronal 1, infantile)): implicated via orthology, IEA based on Ppt1 (Mmu)
- sbds (SBDS ribosome maturation factor): implicated via orthology, IEA based on SDO1 (Sce)

Identifier: DOID:0110731
Synonyms: Batten disease; Batten Spielmeyer Vogt disease; CLN3; CLN3-RELATED DISORDER; CLN3-related neuronal ceroid lipofuscinoses; CLN3-related neuronal ceroid lipofuscinosis
Parent terms: is a autosomal recessive disease; is a neuronal ceroid lipofuscinosis
